# cerebral hemisphere

Organism: Homo sapiens
Source: TISSUES (Jensen lab), knowledge channel; confidence from 1 to 5
Aspect: BrendaTissueOBO

Either of the two hollow convoluted lateral halves of the cerebrum.

Genes annotated directly: confidence 4, UniProtKB-RC (1545):
AAGAB, AARSD1, ABCB8, ABCF3, ABCG2, ABCG4, ABHD13, ABHD5, ABLIM2, ABR, ABTB3, ACAP3, ACAT2, ACES_HUMAN, ACLY, ACOT7, ACP1, ACP7, ACSF2, ACTR3B, ACTR8, ACVR2A, ADAR, ADCY2, ADCY3,
ADCYAP1R1, ADD1, ADGRA2, ADGRV1, ADH4, ADIPOR2, ADM, ADORA1, ADORA2A, ADRA1A, ADRA1D, AFDN, AFTPH, AGBL4, AGPAT5, AGTPBP1, AHCYL2, AIDA, AIF1L, AIFM2, AIFM3, AKAIN1, AKAP13, AKAP6, AKAP7,
AKAP8L, AKR1B1, ALDH18A1, ALDH1L1, ALDH4A1, ALDH6A1, ALDH7A1, ALPL, AMIGO1, AMZ2, ANAPC4, ANGPT2, ANK3, ANKRD28, ANKRD34A, ANKS1B, ANO10, ANO3, ANXA6, AP1S1, AP3B2, AP3S2, APBB1, APP, ARAP3,
ARB2A, ARFGAP2, ARG2, ARHGAP21, ARHGAP33, ARHGAP36, ARHGAP44, ARHGDIA, ARHGEF28, ARHGEF3, ARHGEF33, ARHGEF7, ARHGEF9, ARID4B, ARL13B, ARL8A, ARL8B, ARMC6, ARNT2, ARPP19, ARPP21, ASB8, ASIC2, ASMT, ASPH,
ASPHD2, ASRGL1, ASTE1, ATAD3C, ATG13, ATG14, ATG2A, ATIC, ATOH8, ATOSB, ATP10B, ATP13A2, ATP13A4, ATP2B1, ATP2B2, ATP5MC3, ATP6AP2, ATP6V0A1, ATP6V1A, ATP6V1B2, ATP8A2, ATRNL1, ATXN10, ATXN2L, ATXN7L3,
AZIN2, B3GALT2, BACC1, BAIAP3, BASP1, BBS10, BCAN, BCAS1, BCKDHB, BCLAF3, BCOR, BCORL1, BEGAIN, BEST1, BLMH, BLTP1, BLTP2, BMP8B, BMPER, BMPR2, BRF1, BRF2, BRINP3, BRIX1, BRK1,
BRSK2, BTBD10, BTBD7, BTD, BTN2A2, BTN3A1, BUD13, C14orf132, C1orf35, C1QTNF3, C1QTNF8, C1QTNF9, C1QTNF9B, C2CD4C, C2CD5, C9orf72, CA10, CACNA1A, CACNA1C, CACNA1E, CACNB1, CACNB4, CACNG3, CACNG4, CACNG5,
CADM2, CADM4, CADPS, CALB1, CALCR, CALD1, CAMKK1, CAMKK2, CAMTA2, CANT1, CAP2, CAPN15, CAPN5, CAPZA2, CARM1, CARNS1, CASQ2, CBFA2T2, CBR1, CCAR2, CCDC126, CCDC167, CCDC3, CCDC77, CCDC88A,
CCKBR, CCN3, CCNL2, CCNO, CCSER2, CCT2, CD164, CD47, CD55, CD99L2, CDC42, CDC50A, CDH1, CDH12, CDH4, CDIP1, CDK18, CDK5R2, CDK5RAP2, CDKL2, CELF6, CENPN, CEP44, CES4A, CES5A,
CFAP52, CFAP91, CFC1, CFC1B, CFLAR, CGN, CHCHD7, CHD6, CHIC1, CHID1, CHML, CHMP3, CHMP5, CHN1, CHN2, CHP2, CHRFAM7A, CHRNA4, CHRNA6, CHRNA7, CHRNB2, CHRNB3, CINP, CISD3, CKB,
CKMT1A, CKMT1B, CLCN6, CLDND1, CLEC18A, CLIC6, CLK1, CLNS1A, CLSTN1, CLTA, CMKLR2, CMSS1, CMTM8, CNIH4, CNN3, CNNM1, CNNM3, CNOT12, CNPY3, CNR1, CNTN1, COMMD1, COPB1, COPS3, COPS8,
COPZ1, COQ10B, COQ6, CORO2B, COX10, COX4I1, COX7A2, CPE, CPEB4, CPED1, CPNE8, CPT1C, CREBZF, CREG2, CRELD1, CRHBP, CRHR1, CRHR2, CRTC1, CSAD, CSTPP1, CTC1, CTNNA1, CTNNA2, CTNNB1,
CTXN2, CUL9, CWF19L1, CX3CR1, CYB561, CYB5D2, CYCS, CYFIP2, CYP26B1, CYP2D6, CYP2J2, CYP46A1, CYP7B1, D2HGDH, DAOA, DAPK1, DBNDD1, DCLK1, DCLK2, DCTN6, DDB1, DDI2, DDOST, DDX17, DDX23,
DDX3X, DDX41, DEAF1, DENND1A, DENND5A, DEPDC4, DGCR6L, DGKH, DHRS11, DHX29, DKFZP761J1410, DKK3, DLD, DMAC2L, DMTN, DNAAF1, DNAAF4, DNAAF5, DNAH6, DNAH7, DNAJA1, DNAJA2, DNAJA3, DNAJC24, DNAJC5,
DNALI1, DNER, DNM1L, DOP1A, DPF1, DPP10, DPP6, DPYSL5, DRC1, DRC11, DRC8, DRD2, DRD5, DST, DTNA, DYNLT3, E5RGE8_HUMAN, E7EPS1_HUMAN, E9PPC7_HUMAN, ECEL1, ECPAS, EEF1A2, EEF1E1, EFNB3, EFS,
EGLN1, EHD3, EHHADH, EIF2AK1, EIF3F, EIF5A, ELAC2, ELAVL3, ELK1, ELMOD1, ELOA, ELOVL7, ELP1, ELP3, ELP5, EMC1, EMC7, EML2, EML4, EMX2, ENC1, ENKUR, ENO2, ENTPD5, ENTPD6,
ENTREP2, ENTREP3, ENY2, EOGT, EPB41L1, EPHA4, EPHX1, EPOR, EPS8L2, ERBB3, ERCC6L2, ERMARD, ERMP1, ETNPPL, ETV3L, ETV4, EVA1C, EVI2A, EVL, EXD1, EXD2, EXOG, EXT2, EXTL2, EYA3,
EZH1, F8, FAAP20, FABP3, FAIM2, FAM107B, FAM169A, FAM171B, FAM20B, FAM234A, FAM234B, FAM3A, FARS2, FARSB, FAXDC2, FBXL4, FBXL5, FBXW11, FDFT1, FDXR, FGD6, FGF12, FICD, FIP1L1, FLI1,
FLII, FLRT1, FLYWCH1, FMNL2, FN1, FOLH1, FOXJ3, FOXP2, FOXRED1, FRA10AC1, FRAS1, FRMD4A, FRMPD2, FRMPD4, FRS2, FUT8, FXYD6, FYRD1, FYTTD1, GABARAP, GABARAPL2, GABBR2, GABRA2, GABRA4, GABRG1,
GABRG2, GAL3ST4, GALNT11, GALNT17, GALNT2, GALR2, GAP43, GAPT, GARNL3, GARS1, GBGT1, GCA, GCLC, GDPD2, GEM, GEN1, GFRA1, GFRA3, GIN1, GJB1, GJB6, GJC2, GJC3, GK5, GLRB,
GLTP, GLUD1, GM2A, GMFB, GNA12, GNA13, GNA14, GNAQ, GNE, GNG3, GNG7, GNPDA2, GOLT1B, GON4L, GOT2, GPBP1, GPI, GPR12, GPR155, GPR17, GPR183, GPR61, GPR85, GPT2, GRAMD2A,
GRIA1, GRIA3, GRID1, GRIK4, GRIK5, GRIN1, GRK1, GRM2, GSDME, GSKIP, GSN, GSS, GSTK1, GSTM5, GTF2H1, GTF3C3, GTPBP10, GTPBP8, H2BC11, H2BC18, H3BMM0_HUMAN, H3BQ75_HUMAN, H3C1, H3C10, H3C11,
H3C12, H3C2, H3C3, H3C4, H3C6, H3C7, H3C8, HAAO, HACE1, HADHA, HAP1, HARS1, HAUS8, HAX1, HBS1L, HCFC2, HCK, HDAC10, HDX, HEATR5B, HEBP1, HECTD2, HERC3, HERC6, HHAT,
HIPK2, HLA-B, HLF, HM13, HMBOX1, HMGN3, HMGN4, HOGA1, HOMER1, HOMER2, HOXA10, HOXD1, HPCA, HPCAL4, HPGDS, HS3ST5, HS6ST1, HS6ST2, HS6ST3, HSDL2, HSP90AB1, HSPA13, HSPBP1, HTR2C, HTR3A,
HTR4, HTR6, HTT, HYDIN, I3L0M8_HUMAN, ICE1, ID2, ID3, IDH2, IDH3A, IFI16, IFIT5, IFNGR1, IFRD1, IFT22, IL13RA1, IL34, IMP4, IMPA1, ING2, ING5, INPPL1, INTS3, INTU, IPCEF1,
IPO9, ITGA3, ITGA6, ITIH5, ITM2C, ITPKB, IWS1, JADE1, JAKMIP1, JAZF1, JMJD1C, JMY, KALRN, KCNA1, KCNAB1, KCNAB2, KCNB1, KCNC2, KCND2, KCND3, KCNE4, KCNH2, KCNH6, KCNIP3, KCNIP4,
KCNJ1, KCNJ13, KCNJ4, KCNJ6, KCNK4, KCNMA1, KCNN2, KCNQ2, KCNT1, KCTD1, KCTD13, KCTD18, KDM2B, KDSR, KIAA0319L, KIF13B, KIF16B, KIF19, KIF1A, KIF1B, KIF1C, KIF21A, KIF22, KIF5A, KIF6,
KITLG, KL, KLC4, KLF10, KLF3, KLF4, KLHDC1, KLHL2, KLHL21, KLHL9, KLK11, KLK7, KLK8, KNDC1, KRABD1, L3MBTL2, LAMP5, LANCL3, LARP6, LARS1, LCP1, LDLR, LDLRAD2, LEF1, LGALS8,
LGI3, LHFPL1, LHFPL5, LHFPL6, LHX2, LHX6, LIN7A, LINC03122, LINGO1, LMBR1, LMBRD1, LMCD1, LMNA, LMO3, LONRF2, LOXL1, LPAR1, LPAR6, LPCAT1, LPIN1, LRGUK, LRP2BP, LRPPRC, LRRC49, LRRC4B,
LRRC4C, LRRC57, LRRC7, LRRC70, LRRN3, LRTM2, LSM1, LSR, LYPD1, LYPD6, LZTS2, MAD1L1, MAML2, MAMLD1, MAP1LC3A, MAP1S, MAP3K5, MAP7, MAP7D1, MAP9, MAPK10, MAPK9, MAPKAP1, MAPRE2, MAT2B,
MB21D2, MBD6, MBP, MC4R, MCAT, MCF2L, MDH1, ME3, MECR, MED15, MED21, MEF2A, MEGF9, MEIS3, METTL18, METTL24, MFAP3L, MFRP, MFSD6, MFSD8, MIB1, MICALL2, MISO1, MITD1, MKKS,
MLANA, MLC1, MLH1, MMGT1, MOG, MOGS, MON2, MOSPD2, MPDZ, MPP1, MPP2, MPP7, MRAP2, MRAS, MRFAP1, MRFAP1L1, MRO, MRPL10, MRPL11, MRPL50, MRPS25, MRTFB, MSL3, MSMO1, MSTO1,
MTCH2, MTHFD1, MTHFR, MTHFS, MTMR7, MTMR9, MTNR1A, MTREX, MTRF1, MTURN, MXI1, MYBBP1A, MYBPC1, MYCT1, MYH11, MYLK, MYO16, MYO18A, MYO1H, MYRIP, MYZAP, N4BP3, NALF1, NAP1L6P, NAPB,
NARS1, NCEH1, NCKIPSD, NCOA7, NCOR2, NDEL1, NDNF, NDOR1, NDRG2, NDRG4, NDST3, NDUFAF4, NDUFS1, NDUFS3, NECAB2, NEGR1, NEIL2, NEK4, NEK6, NELL1, NELL2, NEMP1, NEUROD6, NFASC, NFIB,
NFIC, NFKB1, NGLY1, NIM1K, NIPA1, NISCH, NKPD1, NKX6-2, NLK, NME7, NME9, NMNAT3, NMRK1, NODAL, NOG, NOL3, NOL9, NOS3, NOTO, NOVA1, NPAT, NPEPL1, NPNT, NPTX1, NPY2R,
NPY5R, NQO1, NR1D2, NR2E1, NRCAM, NRG1, NRGN, NRIP2, NSD2, NT5C2, NT5C3A, NT5DC1, NT5M, NTRK2, NUAK1, NUDT12, NUDT3, NUP153, NUP93, NWD1, NXPE3, NYAP1, OAT, OLA1, OLFM3,
OLIG2, OLR1, OMA1, OPALIN, OPCML, OPN4, OPRD1, OR13A1, OR2S2, OR7A5, ORC4, OSBPL8, OTUD5, OTUD6B, P2RY13, P4HTM, PABPC5, PACS2, PACSIN1, PAFAH1B1, PAK6, PALM2AKAP2, PAPLN, PAQR6, PARG,
PARP3, PARP9, PARS2, PCCB, PCDH10, PCDH17, PCDH19, PCDH20, PCDH9, PCMT1, PCNP, PCNX4, PCP4, PCSK2, PCYT1B, PDE2A, PDE4B, PDE4C, PDE4DIP, PDE6B, PDE8A, PDE8B, PDHB, PDIA2, PDIA6,
PDP1, PDPR, PDYN, PEG3, PELI3, PER1, PEX1, PEX10, PEX5L, PGPEP1, PHACTR1, PHACTR3, PHC3, PHF14, PHF2, PHF24, PHF6, PHIP, PHKA2, PHLPP2, PHYHD1, PHYHIPL, PI4K2A, PI4KA, PIAS1,
PIGH, PIGT, PIP4K2A, PIP4P1, PIP5K1A, PIRT, PITPNM3, PKD1L2, PKIB, PKN1, PKP4, PLA2G4C, PLAAT3, PLCD1, PLCD3, PLD5, PLD6, PLEKHA5, PLEKHB1, PLEKHH1, PLEKHM3, PLLP, PLPPR3, PLS3, PLXNA4,
PLXNB3, PMS2, PNKD, PNMA5, PNPLA4, PNPLA5, PNPLA8, POLR2M, POLR3G, PON2, PORCN, PPFIA2, PPIA, PPIH, PPIL2, PPIL4, PPM1F, PPM1K, PPME1, PPP2R2B, PPP2R5A, PPP2R5C, PPP2R5D, PPP3CA, PPP4R2,
PPP4R3B, PRAF2, PRCC, PRDM10, PREX1, PRICKLE4, PRKAR1B, PRKCB, PRKCD, PRKCG, PRKCZ, PRMT6, PRMT9, PRND, PRPF40A, PRPF40B, PRRG1, PRTFDC1, PRUNE1, PSD2, PSD4, PSMC6, PSMD10, PSMD9, PSTK,
PTER, PTGES3, PTGES3L-AARSD1, PTGR1, PTGS1, PTK2B, PTPDC1, PTPN5, PTPN7, PTPRR, PUM1, PWWP3B, PXDC1, PYCR3, Q2LD45_HUMAN, QTRT1, R3HDM1, RAB14, RAB18, RAB24, RAB26, RAB27B, RAB2A, RAB2B, RAB40B,
RAB4A, RAB5A, RAB6B, RAD52, RALB, RALYL, RAN, RANBP10, RANBP2, RAP1B, RAP2A, RAP2C, RAPGEF4, RASD1, RASGEF1A, RASGRF2, RASGRP1, RASGRP2, RASSF8, RBBP6, RBM24, RBM25, RBM26, RBM4B, RBP7,
RCVRN, RDX, REM1, RERG, RFC5, RGL2, RGPD8, RGS14, RGS18, RGS19, RGS3, RGS4, RHOB, RHOBTB3, RHOT1, RHPN2, RIC3, RICTOR, RIPOR1, RLBP1, RMDN3, RNASEK, RNF111, RNF121, RNF13,
RNF170, RNF20, RNF207, RNF208, RNF7, RNPS1, ROM1, RPAIN, RPE65, RPF1, RPH3A, RPL28, RPN1, RPRD1B, RPS6KA5, RPS6KC1, RRAGA, RRAGD, RRAS2, RRM2B, RRN3, RSL1D1, RSPO3, RTN3, RTP5,
RUFY2, RUNDC3A, RXFP1, RXFP3, RXRA, RYR2, S100A1, S1PR1, S1PR3, SAMD9L, SAP18, SARAF, SASS6, SATB1, SBDS, SCAMP5, SCG2, SCN3B, SCNN1D, SCP2, SCRN1, SCRN3, SDCCAG8, SDHA, SDHC,
SEC22C, SEC23A, SEC31A, SEL1L3, SEMA4F, SEMA5B, SEMA7A, SEPTIN2, SEPTIN3, SEPTIN4, SERINC1, SERPINA3, SERPINE2, SERPINI1, SERTAD2, SERTAD4, SESN2, SETD2, SETD3, SETDB2, SETX, SF1, SG223_HUMAN, SGCE, SGIP1,
SGK1, SGSM3, SH2D5, SH3BP5L, SH3D19, SH3TC2, SHANK1, SHISA5, SHISA6, SHOC2, SHPRH, SIAE, SIAH3, SIRPB1, SIRT5, SKAP2, SLC13A3, SLC14A1, SLC16A12, SLC16A14, SLC16A3, SLC16A4, SLC17A7, SLC18A2, SLC18B1,
SLC1A1, SLC1A2, SLC1A3, SLC1A4, SLC22A1, SLC22A15, SLC25A12, SLC25A23, SLC25A29, SLC25A34, SLC25A48, SLC26A4, SLC2A3, SLC30A3, SLC30A8, SLC35D3, SLC35E3, SLC35F1, SLC35F3, SLC37A3, SLC39A12, SLC39A14, SLC3A1, SLC43A2, SLC44A2,
SLC4A10, SLC4A2, SLC4A3, SLC4A8, SLC5A11, SLC60A1, SLC6A12, SLC6A17, SLC6A7, SLC6A8, SLC7A10, SLC7A8, SLC9D1, SLCO1C1, SLCO2B1, SLCO4A1, SLF1, SLITRK1, SLITRK3, SMARCE1, SMC6, SMIM8, SMN1, SMN2, SMOC1,
SMOX, SNAP25, SNN, SNRPF, SNRPG, SNTG1, SNX14, SNX32, SOD2, SORD, SOX14, SPAG16, SPAG6, SPHKAP, SPIDR, SPIN1, SPIN3, SPOCK1, SPOCK2, SPOCK3, SPP1, SPRY2, SQSTM1, SRD5A1, SRP9,
SRPRA, SRSF2, STEAP1B, STIM2, STK25, STKLD1, STMN4, STOML1, STOX1, STRIP1, STT3A, STUM, STXBP1, STXBP6, STYK1, SUCLG2, SULT1A1, SULT4A1, SUMO1, SUMO3, SUN1, SUSD1, SVOP, SYBU, SYN1,
SYNDIG1, SYNGR3, SYNPR, SYP, SYT1, SYT11, SYT16, SYT3, SYT5, SYVN1, TACO1, TAF11, TAF13, TAF1B, TAF6, TAFA1, TAFA2, TAFA5, TAMM41, TANGO2, TARDBP, TAS2R1, TAX1BP1, TBC1D1, TBC1D2,
TBCEL, TCAIM, TCF4, TDRD5, TDRD7, TENM2, TEPSIN, TESPA1, TFE3, TGFB1I1, THAP10, THEMIS, THRA, THY1, TIGD6, TIMM44, TIMM9, TIPE3, TLE5, TLK1, TLR4, TMED10, TMED4, TMEFF1, TMEM108,
TMEM128, TMEM130, TMEM132C, TMEM132D, TMEM144, TMEM158, TMEM165, TMEM185B, TMEM214, TMEM220, TMEM223, TMEM255A, TMEM273, TMEM41B, TMEM47, TMEM67, TMIE, TMTC1, TMTC3, TMX1, TNFAIP1, TNK2, TNRC6B, TNS3, TOB1,
TOR1A, TOR1B, TOX2, TP53BP2, TPD52, TPGS2, TPK1, TPM1, TPP1, TPRG1L, TRAF1, TRAF5, TRAFD1, TRH, TRMT10B, TRPM3, TSC2, TSC22D1, TSFM, TSNAX, TSPAN14, TSPAN7, TSPYL2, TSSK1B, TTC8,
TTR, TTYH2, TUBA8, TUSC2, TVP23A, TYW1, UBA6, UBAP1, UBE2A, UBE2E1, UBE2F, UBE2G1, UBE2J2, UBE2W, UBE4B, UBL3, UBP1, UBQLN2, UCK1, UFL1, UGT2A1, ULK3, UNC5B, UPK3B, UPRT,
UQCRC1, USP12, USP16, USP34, USP39, USP4, USP43, USP45, USP54, UST, UTP11, VAMP7, VASP, VEZT, VMA22, VPS37C, VPS45, VPS8, VWA8, VWC2L, WDFY3, WDR36, WEE1, WFS1, WNT10B,
WNT4, WSB2, WTAP, WWC3, WWTR1, XPC, XPO1, YAF2, YI025_HUMAN, YIPF1, YWHAE, YWHAZ, ZBTB18, ZBTB33, ZBTB42, ZC3H12B, ZC3H12C, ZC3H6, ZCCHC4, ZCCHC9, ZDBF2, ZDHHC8, ZDHHC9, ZFP62, ZFP82,
ZFP90, ZFTRAF1, ZMIZ2, ZMYND11, ZMYND8, ZNF133, ZNF138, ZNF180, ZNF195, ZNF2, ZNF211, ZNF212, ZNF214, ZNF23, ZNF25, ZNF322, ZNF329, ZNF34, ZNF346, ZNF354B, ZNF384, ZNF41, ZNF439, ZNF442, ZNF48,
ZNF506, ZNF540, ZNF569, ZNF584, ZNF600, ZNF611, ZNF618, ZNF620, ZNF621, ZNF649, ZNF658, ZNF662, ZNF664, ZNF708, ZNF710, ZNF721, ZNF839, ZNG1B, ZSCAN1, ZSCAN18

Identifier: BTO:0000231
Parent terms: part of telencephalon
Child terms with annotated genes: cerebral cortex (1490); corpus callosum (66)
